ribonuclease P activity (GO:0004526)
Saccharomyces cerevisiae, YeastEnrichr library GO Molecular Function 2018

Set type: genes annotated to a Gene Ontology molecular function

Genes (11):
POP1 POP3 POP4 POP5 POP6 POP7 POP8 RPM2 RPP1 RPR2 SNM1
